duxl-1 (Homeobox domain-containing protein)
Caenorhabditis elegans, TFLink, small- and large-scale evidence

Targets (649):
abcf-3, abi-1, acdh-9, acin-1, aco-2, acs-19, acs-2, adah-1, agt-2, ahsa-1, ajm-1, akap-17A, alg-5, algn-13, algn-14, algn-5, apb-1, aps-1, apy-1, aqp-9, arf-6, ari-1.4, arle-14, arrd-19, arrd-22,
asg-2, ash-2, atad-3, atf-4, atf-6, atg-16.2, atg-18, atp-1, atp-5, attf-2, atx-2, baf-1, bag-1, bath-10, bath-42, bcl-7, bmy-1, brc-1, btf-1, calu-2, cap-2, cav-2, cbp-1, ccdc-47, cct-1,
cct-8, ccz-1, cdc-48.1, cdc-6, cdc-73, cdk-11.2, cdk-5, cdk-9, cebp-1, cec-1, cec-5, ced-5, ced-9, ceh-21, ceh-38, ceh-39, ceh-43, ceh-83, cel-1, cept-2, cest-5.1, cgh-1, chd-7, chil-24, chmp-7,
cids-2, clec-53, clpp-1, cls-2, cls-3, clsp-1, clu-1, cnk-1, coa-3, cogc-2, cogc-3, col-185, col-38, col-71, col-72, copz-1, cox-10, cox-5A, cox-5B, cox-6B, cpf-2, cpn-3, cpsf-1, cpt-2, crh-1,
crt-1, csb-1, csn-1, ctf-4, cul-3, cul-4, cup-14, cutl-23, cwc-15, cyb-1, cyc-1, cyc-2.1, cye-1, cyn-10, cyn-3, cyn-4, cyp-33C5, cyp-43A1, dad-1, dao-5, dbt-1, ddp-1, dhhc-4, dhhc-7, dhhc-9,
dhs-25, dhs-6, dhs-8, dld-1, dnc-2, dnj-11, dnj-13, dnj-14, dnj-19, dnj-28, dnj-9, dnsn-1, dpm-3, dpy-22, dpy-23, dpy-27, drr-2, duxl-1, eaf-1, ears-2, eas-1, ech-5, eef-1A.1, eef-1B.1, eef-1G,
eef-2, eel-1, efl-1, egg-5, egl-30, ego-2, ehs-1, eif-3.B, eif-3.C, eif-3.E, eif-3.G, ekl-1, ekl-4, ekl-5, emb-1, emb-4, enri-1, epg-7, epg-8, erfa-3, erh-1, exoc-7, fau-1, fbxa-189, fbxa-190,
fbxa-3, fbxa-76, fbxa-77, fbxa-85, fbxa-90, fbxb-25, fbxb-58, fbxb-85, fbxb-97, fbxc-19, fbxc-29, fbxc-33, fbxc-44, fib-1, fil-2, fip-1, fipp-1, fipr-17, frg-1, ftn-1, fubl-2, fum-1, fust-1, gbas-1, gcn-1,
gei-6, gfi-3, gfm-1, glit-1, glr-6, gly-5, gmeb-1, gmps-1, gna-1, gob-1, gpap-1, gst-27, gst-33, hach-1, haf-3, haf-6, hat-1, hcp-6, hda-11, hda-6, hex-3, him-17, his-1, his-2, his-3,
his-4, hmg-1.2, hmgs-1, hpo-9, hpr-17, hpr-9, hrg-1, hrpl-1, hrpr-1, hrpu-1, hrpu-2, hsp-1, hsp-110, hsp-6, hsp-60, hsp-90, hsr-9, hst-2, htz-1, hxk-2, hyls-1, icd-1, icd-2, idhg-1, ife-2,
ifet-1, iff-2, ify-1, ile-2, ima-2, imb-1, imb-3, immt-1, ins-39, ints-4, ints-8, jhdm-1, jmjd-1.2, jmjd-4, kbp-4, kel-3, kgb-1, klc-1, klp-18, knl-3, krr-1, larp-1, ldp-1, let-630, let-70,
lev-9, lgc-25, lgg-2, lgl-1, lido-13, lido-7, lig-4, lim-8, lin-15B, lin-23, lin-39, lin-40, lin-46, lin-53, lin-66, lin-9, lmtr-3, lpd-9, lron-10, lsy-2, madf-11, malt-1, mans-3, math-33, mboa-2,
mcrs-1, mdf-2, mdt-1.2, mdt-19, mdt-22, mdt-6, mec-6, meg-3, meg-4, mek-5, mekk-3, memb-1, mes-2, metl-1, mev-1, mics-1, mig-5, misc-1, mlcd-1, mog-4, mom-1, mpc-2, mppb-1, mpz-3, mrck-1,
mre-11, mrg-1, mrpl-12, mrpl-23, mrpl-28, mrpl-45, mrpl-49, mrpl-55, mrps-21, mrps-28, mrps-35, mrps-7, mrt-2, mtcu-2, mtm-3, mtm-5, mut-15, myrf-1, mys-1, nas-10, nasp-2, nbet-1, ndk-1, ndx-6, nep-26,
nhl-2, nhr-135, nhr-142, nhr-156, nhr-180, nhr-255, nhr-47, nhr-49, nhr-50, nhr-56, nhr-58, nhr-65, nhr-68, nmad-1, nol-10, nol-58, npp-14, npp-18, npp-19, npp-20, npp-3, npp-6, npp-8, nra-2, nrd-1,
nrde-2, nspc-17, nspf-1, ntl-11, ntl-2.1, nucb-1, nuo-1, nxf-1, ogt-1, orc-5, osgl-1, pafo-1, pals-31, paqr-1, par-2, pas-4, pcaf-1, pch-2, pcmd-1, pcn-1, pde-12, pdhk-2, pdi-3, pdi-6, perm-3,
pfd-1, pfd-3, pfd-6, phf-14, phip-1, phm-2, piit-1, pinn-1, plrg-1, pms-2, pola-1, polh-1, ppgn-1, pph-4.1, ppk-3, pptr-2, pqn-21, pqn-70, prp-19, prp-8, prpf-4, prx-11, pud-3, pus-1, pvf-1,
rab-18, rad-51, ran-5, rbc-2, rbd-1, rbg-3, rbr-2, rde-10, rde-2, reps-1, rfc-4, rfp-1, rga-2, rheb-1, rict-1, rme-4, rnf-121, rnh-2, rnp-6, rom-4, romo-1, rpa-2, rpac-19, rpb-11, rpb-3,
rpl-11.2, rpl-13, rpl-15, rpl-18A, rpl-22, rpl-23, rpl-24, rpl-28, rpl-29, rpl-3, rpl-35, rpl-36, rpl-36A, rpl-37A, rpl-38, rpl-39, rpl-41.2, rpl-5, rpl-6, rpl-7A, rpn-11, rpn-3, rpn-5, rps-10, rps-12,
rps-14, rps-15, rps-15A, rps-17, rps-19, rps-20, rps-23, rps-24, rps-27A, rps-28, rps-29, rps-3A, rpsa-1, rpt-2, rpt-6, rsa-2, rsd-3, rsl-24D1, rsp-1, rsp-2, rsr-1, rtcb-1, rtfo-1, ruvb-2, sar-1,
sas-4, sas-5, scc-1, scc-2, sco-1, scyl-1, sdc-2, sdha-1, sec-15, sec-24.1, sec-3, sec-61.B, sec-61.G, seip-1, sel-10, serp-1.1, set-16, set-2, set-21, set-4, simr-1, ska-1, ska-3, skr-18, slrp-1,
smg-2, smr-1, sms-2, sms-3, smu-1, smu-2, snr-1, snt-2, snu-23, snx-13, sop-2, sop-3, sor-3, spas-1, spat-2, spc-1, spcs-2, spcs-3, spd-2, spd-5, spe-39, spe-48, spk-1, spn-4, sqd-1,
srd-44, sre-1, sre-23, srh-16, sri-5, SRP54, srpa-68, srz-58, ssb-1, ssup-72, sti-1, sucl-1, suco-1, sup-9, supr-1, swp-1, sws-1, swsn-3, swsn-6, sym-4, sys-1, syx-5, tads-1, taf-12, tag-124,
tag-280, tag-281, tag-325, tag-340, tag-342, tag-65, tasp-1, tba-2, tbc-20, tbg-1, tceb-3, teg-4, tftc-1, thoc-3, thoc-5, thoc-7, tomm-20, top-2, trap-2, trap-3, tre-1, trm-2A, trpp-9, trr-1, try-3,
tsn-1, ttc-7, tub-2, tufm-2, twk-10, tyr-3, uba-5, ubq-2, ubql-1, ubr-4, ucr-2.1, ucr-2.2, ufd-3, uggt-1, ugt-20, ugt-64, unc-112, unc-14, unc-16, unc-84, unc-85, usp-14, usp-39, vha-12, vha-15,
vig-1, vnut-1, vps-25, vps-28, vps-32.1, vps-37, vps-39, vps-4, vps-45, wapl-1, wdr-23, wdr-46, wdr-5.3, wip-1, wrm-1, wrt-3, wve-1, wwp-1, xnd-1, zen-4, zfp-1, zip-4, zipt-9, ztf-7
